# exonucleolytic catabolism of deadenylated mRNA (GO:0043928)

Organism: Mus musculus
Source: miEAA, GO Annotations indirect mature

microRNAs (14):
- mmu-miR-124-3p
- mmu-miR-149-5p
- mmu-miR-19b-3p
- mmu-miR-204-5p
- mmu-miR-211-5p
- mmu-miR-24-3p
- mmu-miR-3097-3p
- mmu-miR-324-3p
- mmu-miR-343
- mmu-miR-3473d
- mmu-miR-509-5p
- mmu-miR-674-5p
- mmu-miR-717
- mmu-miR-7b-5p
